Transcription factor: ZNF644 (zinc finger protein 644)
Species: Homo sapiens
Database: ChEA3, ReMap ChIP-seq library
Content: genes near the strongest ChIP-seq peaks of the factor, merged over experiments

Putative targets (1453):
ZMYND8, DLGAP1-AS2, RTN4, DLGAP1-AS1, LINC00656, RNA5SP478, MIR4524B, MT-TI, MT-ND1, MT-TQ, MT-TM, MT-ND2, MT-TL1, MT-TW, MT-TA, MT-TN, MT-TC, MT-TY, MT-CO1, MT-TS1, MT-TD, MT-CO2, MT-TK, MT-ATP8, MT-ATP6,
MT-CO3, MT-RNR2, MT-TV, MT-TG, MT-ND3, MT-TR, MT-ND4L, MT-ND4, MT-RNR1, MT-TF, MT-TH, MT-TS2, MT-TL2, MT-ND5, MT-ND6, MT-TE, MT-CYB, TXNDC2, MRPL48, MT-TT, MT-TP, RNU6-560P, ADAMTS14, TRIB3, LINC01413,
BLOC1S4, LINC01993, LUADT1, HSPA5, SPMIP3, MAP1LC3B2, ST3GAL2, LRRC61, MAD2L1BP, GTPBP2, MRFAP1L1, ACTR3C, FAM174B, LINC01354, THUMPD1, HEMGN, ANP32B, XXYLT1-AS2, RAB6A, RN7SL36P, FPR3, PDIK1L, ZNF217, H4C8, RBCK1,
RN7SKP249, TMEM235, ZNF175, IL18RAP, RNU6-23P, FPR1, PTP4A2, KCNH2, NOS3, ZBED10P, ANKRD33, BHLHE40-AS1, CHD4, DDIT4-AS1, BHLHE40, MALAT1, VAPA, MIR4772, RN7SL862P, RNA5SP449, PTPN7, DDIT4, SAMSN1-AS1, TYW2, LAPTM5,
NAV2-AS3, ABHD5, F2RL3, MIR3692, LINC01816, LINC00926, ATF7IP2, LINC01287, TMEM214, IRF2BP2, GAPVD1, RN7SL66P, STK40, ABCA9, ANO10, PPP1R15A, RNU6-543P, RNU7-169P, PRG2, MIR422A, FCSK, TMSB4X, TPGS1, CD22, RSPH9,
SGK1, MIR3137, RNY3P11, RN7SL237P, NFE2, COPZ1, PTPRH, STAT5A, SLAMF6, UBAC1, LSM10, LPAR5, RNU6-1283P, PLEKHA4, PRG3, RNU7-107P, MIAT, LINC01768, MME, TULP2, PSAP, RARRES2, RN7SL667P, SHLD1, TMEM273,
NUCB1, LINC00607, LINC02868, PRCC, SLC2A1, SLC2A1-DT, PNMA6E, LINC00173, HERC1, HDGF, ACVRL1, TNFAIP3, RN7SL563P, SDE2, RN7SL39P, MIR612, NRSN2-AS1, FHL2, CBFA2T3, LINC01132, DAPK1, PLAAT2, LINC00534, RASIP1, IZUMO1,
ASIC4, LGALS8-AS1, EPB41, CPQ, MIR320B1, RNU4-27P, SIGLEC6, MIR6855, MGAT4B, ZC3HAV1, ZNF280D, NRSN2, S100P, RNA5SP404, ZKSCAN3, SQSTM1, BCAT1, MRPL24, H2BC10, PKNOX1, MIR4738, UNK, RN7SL507P, PTBP1, PCBP1-AS1,
LINC02288, NEAT1, ZSCAN31, ZFP92, COL4A2-AS1, BMP10, DLG5, RN7SL284P, DLG5-AS1, TRMO, PAPPA-AS1, H3-3B, SLC68A1, RNY4P16, LINC00243, LINC02568, LITAF, TRIM69, CPEB4, MAG, CCDC174, AP2S1, MADCAM1, GDF15, MAMSTR,
HINT3, ZFAT, VAMP5, MEG3, H3-3A, MIR1288, H3C8, LINC02570, CRYBA4, RN7SL174P, SLC25A37, C10orf95, UTP11, SYT5, CXCL3, ARL8A, RNU6-1138P, ZDHHC14, HNRNPA1, CBX5, BCL2L13, ATP6V1E1, MIR4732, MIR4420, LINC01890,
MIR144, TH2LCRR, RN7SL332P, MIR6508, RNU6-194P, MIR451A, MIR223, LINC02481, KLHDC4, RN7SL153P, CCDC57, RHOH, IGSF3, FHL3, PLAAT4, RAPGEF3, RN7SL835P, BIRC6-AS2, RNU7-85P, RNU6-919P, C10orf95-AS1, WIPI1, RNU5D-1, MIR3175, SH3BGR,
LCA5L, NR1D1, AGBL5, OR8G1, PLEKHF1, PPP1R35, LINC01888, ICAM2, L1CAM, OTUD3, EIF1B, EIF1B-AS1, RNA5SP450, ACRBP, NPAS4, DDR1-DT, EZR, OVAAL, RNU5F-1, DDR1, MIR3189, CHD2, IL13, RN7SKP186, NUCB1-AS1,
ARRB1, CSF2, FUT1, ASPRV1, RNU7-38P, FGF21, ATG9B, FADS1, SECTM1, LINC02323, SLC4A1, DCTN4, WIPF3, CA12, LEMD2, TMEM86B, OR51B4, ARK2N, MLN, RNU5E-1, KISS1, LINC01703, ABCB8, FBXL19, FBXL19-AS1,
EZR-AS1, NSD2, GDE1, CCP110, KIF2C, EPAS1, MIR326, RNA5SP245, P2RX7, TNRC18, MACC1, MIR4745, CRYBB1, RNU5E-4P, IL1A, RNU6-921P, MIR6854, LINC00184, LINC01625, RN7SKP155, FIGNL1, MIR4309, MIR6804, CNOT1, NDUFS7,
RNF187, LGALS8, SMCO1, RN7SL823P, LINC01585, PTTG1IP, ZSCAN22, MID1IP1-AS1, LINC01977, TARBP1, AVPR2, DLL3, IFT56, RHOBTB3, SNORA7B, SMIM3, STAT5B, MARS1, MIR1908, TMEM198, CDK5, CARINH, CHPF, SLC4A2, MIR4296,
RNU6-169P, ZNF77, FAM222B, PRSS22, ERVK3-1, TPBGL, MIR5707, ACAD9, ERAL1, MIR3202-1, RTP3, LINC01754, HIBCH, FAM187B, LINC01022, KHDC4, LINC01988, HBG1, SIMALR, RNF181, C12orf76, MIR1229, GAMT, RNF168, DDC-AS1,
LYL1, WEE1, LINC01484, RNU6-950P, DISP3, RNU6-453P, SCGB1A1, CMTR1, UNC5A, INPP1, PTPRN2, MID1IP1, LINC01836, GARIN4, IL4, TRABD2A, RNASEH1-DT, RNASEH1, ACVR1B, FAM53B-AS1, RUNDC3A, GYPC, NPPB, RN7SL126P, LINC01485,
BIRC5, EDARADD, NRBF2, ZNF615, PUM1, CXCL2, HAPSTR1, LETM1, RN7SL668P, RXFP4, NBAS, ZCWPW1, DAZAP1, ASIC3, UBA6-DT, ISG20L2, ARHGAP9, RNU7-186P, CUTC, UBA6, MEPCE, MIR5196, IRF2BPL, HAMP, TMSB10,
FAM20B, TMEM187, METTL25B, SLC16A3, B2M, LRRC25, PTCD2, PATL2, MIR5093, SP6, CDCP1, PTPRF, MEF2D, HCFC1, AP4B1, DCLRE1B, MATN1, MRPS27, REN, MSL1, COX15, MIR21, LINC02577, AQP9, OR2C1,
RHBDD2, OPN3, AMN1, SERP2, EVL, LINC02543, RNU6-510P, NPPA-AS1, C3orf86P, KLF1, H2BC11, MIR4706, TEX19, B4GALNT4, H2AC11, IL10RA, GLI1, ANKRD61, EXOSC4, SNORA80D, MRPL40, FADS2, RAP1GAP, C10orf105, PI4K2A,
SF3A3, TMEM258, MIR6847, MIR4640, HPCAL1, MIR3132, DDC, FEN1, HKDC1, SNORA80E, MIR611, MATN1-AS1, ZP3, TUSC8, MUS81, MINDY2, TIMM50, IFIT3, TRAPPC13, AHSA2P, ZNF318, MTRF1, RNU6-918P, EPB41L1, CCDC90B,
CBX8, MPDU1, PCSK6-AS1, FAM110D, SLC43A3, MIR6802, TBL1XR1, GTF2I, CLPX, MIR1207, NTPCR, TBX6, ZFYVE1, SEZ6, COTL1, GCDH, DNAAF5, FDPS, NPPA, GMPPA, NOSTRIN, LRRC8B, FCHSD2, RNU6-574P, MSR1,
IGF1R, CLCN6, CERS6-AS1, GPAA1, MIR4736, MYB-AS1, PRKAR1B, HCFC1-AS1, LINC01629, IL3, GSK3A, CPLANE2, TRIM23, ORMDL3, TMEM150B, ALOX12, ZBTB14, RNA5SP236, RNU6-491P, UBR2, RN7SKP150, RNU6-1039P, GALK1, MTHFR, RNF144A,
RHOF, GALC, STRIP1, RNF139-DT, LINC00996, GADD45G, RFC1, HOXB-AS4, PCBP1, PDZD8, CTF1, HES1, EHD1, LTC4S, VAMP8, GGCX, NENF, THRB, RNU6-835P, TMEM70, ZBTB12, LCOR, RNF139, ELOC, RDH10-AS1,
ITGB3, ZNF331, LINC01089, MIR3187, ENTPD3-AS1, MIR6806, KCNMB3, CDC34, LINC02453, RPL14, CEBPE, OPLAH, RNA5SP103, SETD1B, PRR29-AS1, MIR607, LINC02561, FZD5, FFAR1, PXT1, KCTD20, C2, CEP20, APOA2, TOMM40L,
ATF5, LINC02068, EHMT2, RPF1, PROK2, NANS, SPAAR, RN7SL63P, RNU7-55P, ELAPOR1, ZNF672, BICD2, SLC34A1, SELENOV, CFAP276, MIR196A1, THRB-AS1, RNU6-259P, ZNF770, OAZ1, SPTAN1, CTSZ, NEBL, FAM229A, LINC02257,
DUSP10, HECTD1, TMPRSS9, RAPGEF5, CFL1, LINC02542, JSRP1, CD7, COL18A1-AS2, CDK8, MORN4, HOXB9, COL18A1, ZNF692, HTRA3, NEBL-AS1, GRASLND, IL4I1, COLGALT2, USP39, VILL, NUP62, TEAD3, OR8G5, BGLT3,
MIR5187, HOXB-AS3, GSPT1, TUBB1, MIR192, MIR1208, H4C9, RABGAP1L, FDXR, HOXB7, IPO11, KIR3DX1, MIR194-2, MIR146B, DHDH, BAX, DIMT1, CYB5R4, TMEM150A, NQO2, LINC01011, BCL7C, RIT1, LINC02412, PHF21A,
TBC1D2, MGRN1, FGGY, SPN, HSD17B12, CD84, ACTB, PPRC1, CD68, TMEM115, NPRL2, GDAP1L1, NUDT4, KRT10, USP48, DET1, DNAJB2, KRT10-AS1, YPEL3, FTL, MYB, OTP, PRR29, AVPI1, SNORA63C,
CYB561D2, CCPG1, SCG3, PIERCE2, DNASE2, RNU6-661P, RNU6-317P, PHF13, MYCL, SCRT1, LINC00963, DGAT1, TUBA4A, PHB1, ERI1, AGBL5-AS1, LINC01398, THRAP3, CXCL9, MIR4672, TCEANC, CCDC117, PTP4A3, SSBP3, SUN2,
DNAL4, PCBP3, HOXB-AS2, GOLT1A, ASCC2, NFAM1, RAB33A, LINC01975, UBALD1, SLK, LY86, HCAR1, FLYWCH2, NTRAS, MIR6803, RNU6-761P, AKIRIN2, BTG2-DT, BTG2, MIR762, ZNF224, MIR142, KLHL21, HSDL1, SNORA67,
BSDC1, PLA2G12A, MAP3K8, LMOD3, DOLPP1, DNAAF1, ARPC5, RGL1, E2F1, ADAR, MIR194-2HG, SINHCAF, CORO1C, LINC01412, MRPS25, P2RX4, MBOAT7, TSEN34, LGALS3, LINC01800, CBX4, SOX15, BCL2L15, RN7SL502P, MAPK13,
CD55, CUL4B, ZNF350, MIR3646, PKLR, VGF, AP1S1, MIR4653, C22orf39, HIRA, SPACDR, HOXB2, DNAI4, MIER1, EMILIN2, DHRS3, GPR42, MIR4751, SNORD10, FKBPL, KIFC1, MAN2A2, RNU2-62P, MIR6738, PLPP2,
MIR6506, PKN1, AREG, RN7SL356P, CITED4, PTDSS2, RN7SL215P, LRRC3C, CYC1, CRPPA, TNIP1, RYBP, GATA1, KCNN4, RN7SL851P, RNU6-565P, PI4KA, POLH-AS1, RNA5SP352, RNU4-46P, BRSK1, EFNA3, SACK1A, RNU4ATAC17P, KDM3A,
GRHL1, CDC16, SIPA1L1, PRDM15, RNU6-450P, EFNA4, SCRN2, HRCT1, RNU7-103P, MORC3, YWHAG, RAB14, SNAP29, GALM, EMID1, COA6, SNORA14B, CIMAP1D, HDAC6, ATF6B, CCL24, MIR4427, VPS35L, PRKAR2B, DUSP6,
NECAB3, MYO18B, DMXL2, MIR5692B, UPF1, IKZF4, FCER1G, FOXO3, SREBF1, HOXB-AS1, RNU6-1064P, LDB1, PEX26, CTSB, SCARNA11, TSPOAP1, RNA5SP112, MIR4323, CLIP1-AS1, NFKBIB, CCDC26, GTF2H4, SCARNA2, INHBE, ZNF614,
MRPL55, SIRT2, VARS2, ZMYND10, SLC6A19, SH3BP5L, UFD1, CDC45, RN7SL149P, SEC61A1, TCAP, CMBL, RUNDC3A-AS1, FFAR3, RNY1P10, BCAT2, MIR145, TMBIM1, MIR3124, MIR6513, NAGLU, PNKD, NSMAF, RNU6-213P, ART3,
NLRP6, LINC02370, TOMM20, HSD17B14, CMPK2, AAMP, SCAF1, WSCD2, SNORA48, KCNE4, GSDMB, ITPR1, LRTM2, PNMT, SIGLEC12, MIR6846, HOOK2, HSPBP1, LINC02457, LGALS12, DHTKD1, LINC02474, RNU4-7P, ZBTB38, MIR6787,
EXOC6, HEBP2, SLC48A1, RSAD2, ITPR1-DT, UCA1-AS1, UCA1, RRP8, SBNO1, MIR8072, ALAS2, LINC00964, ILK, VSIR, LINC02212, DNAJC17, TSSK3, LINC01498, USP3, FTH1, MIR548T, ZNF225, KIAA0232, MS4A6A, PAXIP1,
PAXIP1-DT, GUK1, THY1, ENG, KMT5A, AIMP2, S1PR4, ITPKB-AS1, SLC35F6, CENPA, IMPA2, ZC3HC1, MIR218-2, UNC45A, NAV1, SNX20, CUEDC2, PMS2, SBK2, CALR3, CHCHD10, MMP11, SMARCB1, ARL4A, C19orf44,
ZFYVE19, YPEL4, CLP1, ZDHHC5, TMEM44-AS1, DRC1, PIGZ, C1orf116, OR52A5, CLCN3, NEK1, AHCY, KMT5C, ACSL6, SACK1F, ZNF787, ZNF444, SUSD1, CYREN, ATP5F1E, MOCS1, RNU6-1114P, HBS1L, SYP, OGDHL,
RNU6-902P, PCSK7, RNA5SP89, TRIM63, C5AR2, DRC10, KMT2A, RNF214, TPCN1, TMC4, PPCDC, RIPPLY2, KSR1, MIR153-1, CPAP, USP15, GPR65, MIR6125, HSPA1L, HSPA1A, HSPA1B, SNHG32, CASKIN2, TSEN54, LLGL2,
NOD2, PROX1-AS1, PROX1, UFC1, SUPV3L1, LRIG2, RXRA, RN7SL140P, RNU6-961P, DEDD, SCARNA16, MIR6516, RRAS, CENPS-CORT, GNA15, VIPR2, RNA5SP124, SLC6A6, LTF, RNF130, CCDC78, METRN, ANTKMT, HAGHL, RN7SL568P,
TLCD1, SNORD42B, SNORD4A, SNORD42A, SNORD4B, NEK8, ATP2A2, LINC01732, CENPS, ARHGDIB, MIR7-3, DDX1, GRIN2C, CCDC88A, MIR6750, KAT7, ADGRE2, FEM1A, EIF4A1, FBXL16, MAPRE3, SNORD48, FBXO46, MEIOSIN, BAIAP2,
KIF22, BMF-AS1, UBE2H, AIFM1, MGAT3, LINC00880, EGOT, ADGRG3, MIR143, ERF, KCNAB1-AS1, SYP-AS1, SDAD1, HDHD3, BAIAP2-DT, RPL23A, CTSL, TOR1A, MIR7-3HG, BEST1, PFKFB2, MELTF-AS1, MIIP, FAM117A, MAZ,
RNU7-171P, TSPOAP1-AS1, RNU7-14P, BSPRY, PXN, PRMT3, ING4, TNIK, ARL15, LINC01033, PPP1R14D, SNX32, C12orf43, CANT1, TMEM176B, AOC1, CHASERR, MAF1, RNU6-497P, MNDA, SNHG20, SEC14L1, CPEB2, PTRHD1, ZDHHC7,
HTATIP2, HDDC3, SPATA9, GRK4, PYGL, CENPO, LSR, NOP14, RNA5SP218, NORAD, CPEB2-DT, KCNG1, SRSF4, RNU2-37P, RUVBL1-AS1, RAB34, TMEM176A, C1orf35, SMO, PRELID2, MFN2, TMEM72, RN7SL363P, C9orf78, LINC02079,
KCNK15-AS1, TMCC2, RWDD2B, USP16, LY86-AS1, MSS51, TMEM140, GPKOW, LINC00858, KCNK15, ANKMY1, RNPEPL1, MIR4645, RNU6-218P, NR0B2, GPATCH3, GPN2, NUDC, RNU6-487P, RUSC1, LINC02363, MIR6504, SNORD52, SH3GL1, AMIGO1,
CYB561D1, SLC16A5, ZNF683, PSMA1, PDE3B, PRAG1, RN7SL649P, RAI1, UBE2I, TNXB, CAPN10-DT, CAPN10, RINL, SNN, RN7SL524P, RN7SL586P, STAMBP, USP20, SLC30A2, XYLT2, TRAF4, MIR5010, HDC, PDE9A, DLGAP3,
PDE6H, ZG16B, RN7SL845P, ACTR3B, ERMP1, CHD7, RN7SL850P, TBC1D22B, ERC2, LINC02482, MAPKAPK2, ATXN7L2, USF2, LINC00520, AK1, TBC1D9B, DCUN1D3, ANO9, INSIG1, TOR3A, ERI2, APOBEC4, TMEM217, KLF6, ZMYND10-AS1,
DUSP28, RNU5F-4P, CILP, SERPINB6, RASSF1, TMEM167B, RNU5B-3P, DENND5B, PDCD4, H2BC12, DDX39A, LYRM1, BCAS4, TMPO, TTC7B, AARS2, DRC5, DYRK3, DNAAF3, UROD, TRIT1, RNU6-643P, TXNIP, KLHL38, UCP3,
H2AC12, CYB561, LINC01607, RNU6-722P, OTUD5, XBP1, KIAA0513, PDCD4-AS1, KIAA2013, MAT2A, BCL2L12, MIR548AR, LINC02265, ARHGAP18, PTPN22, RPS7, HS1BP3-IT1, CTPS1, GMPR, EPS15L1, SIGLEC9, UCP2, LINC00677, TNFAIP2, HEY1,
GJC2, NUDCD1, ENY2, PKHD1L1, MIR6848, C22orf15, MIR3143, CTU1, IFITM3, FAM194C, SERPINB9P1, PLPPR3, CFAP206, ERCC1, FOSB, ASXL1, HNRNPA3, LINC02198, GOLGA7B, MIR6729, TMPO-AS1, RAB7B, HECTD3, PDE4C, EFEMP2,
HCG20, HOXB8, SYCE2, NPRL3, RN7SKP91, RN7SL838P, SLC66A3, NAPEPLD, DENND5B-AS1, NR1I3, RNU4-82P, MIR4444-1, RNU6-880P, TRMT1, IRF3, ISOC2, SHISA7, LINC02506, MIR6503, GOLGA7B-DT, CHAF1A, RN7SL262P, XPR1, MIR6749, CAVIN2,
ZNF852, PIM1, WDR11-DT, LINC02901, MAP7, CD93, NCLN, IL1B, RNU4-25P, MIR5695, RN7SKP280, PNPLA6, MGAT5, MIR3679, WDR11, RASSF1-AS1, U2AF1L4, IGFLR1, KMT2B, PSENEN, DNAJB12, RNF145, LINC01932, EIF2AK1, MIR101-2,
LIN37, MAGEA4, ALOX12-AS1, SYT2, ROPN1L, GALNT12, DRC8, RNASEK, POLL, MIR3158-1, SERTAD3, PEAK3, SIRT3, NACC1, NELFCD, ACTL10, TEX41, AIM2, CADM3, MTCL3, ITPKB-IT1, RNASEK-C17orf49, PSMD13, CEACAM18, CFLAR-AS1,
RNU7-45P, HNF4A-AS1, MIR4321, DRC7, HS3ST2, CCDC85C, RAB13, JTB, SLC39A1, MIR6737, CREB3L4, LYPD2, SLURP1, MPND, CXXC5-AS1, SUPT4H1, PECAM1, ENSA, CRTC2, C11orf96, THAP3, SSBP4, C6orf58, USP21, STAP2,
UQCR10, ALKBH3-AS1, A1BG-AS1, DAPK1-IT1, UPF2, RUSC1-AS1, EHMT2-AS1, RPS27, RNU6-1219P, PALLD, CHEK2, HSCB, ZMAT5, KPNA6, SNORA59A, MRPL35, LINC01863, RN7SL353P, ZG16, RNU6-392P, NDRG4, EPC1, THEM6, FSCN1, PRRG2,
MIR6785, SMIM28, RNU6-29P
